# TIGD3 (tigger transposable element derived 3)

Organism: Homo sapiens
Source: ChEA3 tissue library, muscle
Content: genes co-expressed with the factor in samples of this tissue

Co-expressed genes (300):
ALOXE3, TEX19, DHDH, TUBB8P7, NHLH1, LGI3, HCG4P8, EVPLL, CRYBA4, OC90, LL0XNC01-16G2.1, OR7E35P, TMEM95, FMR1NB, NPBWR1, RP11-751L19.1, HLA-G, CRYBB2, HTR3C, PLA2G12B, RP11-529A4.12, CABP2, TNK1, AP000593.5, RPS5P7,
DMRTB1, U82695.5, NANOS2, KRTAP10-7, CHRNA2, RP1-37N7.5, RP1-102G20.2, CFAP144P1, HSPD1P10, XRCC6P1, PNLDC1, KRTAP10-4, CRLF2, NLRP7, HSPA6, CIR1P2, THOC6, HMGB1P26, VCX3A, CFAP53, ATP2B3, OR7E11P, RIPPLY1, DNMT3L, TPSP2,
NUDC, CCDC187, RP11-358N4.3, DEDD2, MYLKP1, RP11-505O17.1, TUBB8P8, VCX, KRT18P3, PRSS29P, KRT78, FOXJ1, PRR30, ERICH5, AP000648.6, OR14I1, DHX34, TRIML2, ZFAND2A, KRTAP10-3, TMPRSS9, DNAAF3, MRGPRX2, ACSM1, IGBP1P4,
SERINC4, TEKT3, HSPH1, EDN2, RP11-720N19.1, SERPINC1, IMPDH1P10, RLN3, MTND4P24, MTND5P11, TARM1, HSPA7, SLC25A41, RP11-358N4.6, KRT18P16, PRSS55, AC114814.2, TULP2, CD1A, RP11-434D2.11, KRTAP19-5, STIP1, MEF2B, GLOD5, TCERG1L,
NSG2, MGAT5B, PRM1, GALNT9, IFNL2, BTN1A1, PLK5, PUDPP3, MMP25, KRT8P23, LHX5, RP11-309L24.6, TRIM64DP, IL31, TMPOP1, HSPA1L, MAEA, ASPHD2, RP11-616M22.9, SYT3, FAM90A1, SSX4, SSX4B, PPP1R15A, CTB-60E11.11,
GIP, RCC2P3, DRD5, DNAI2, NAP1L4P2, TUBB8, VSTM1, AMYP1, DNAH17, NANOS3, CACYBP, SLC22A1, OPN1MW2, AC226119.4, ARL14, TNN, BFSP1, SCGB1D4, TAF7L, LELP1, RSRC2, PCNPP3, SELPLG, TSPYL2, CFAP57,
PHYHIP, GLT6D1, LACTBL1, RP11-807H22.5, PGBP, RP6-43L17.2, SSTR3, MEIOSIN, KRT18P48, ZNRF4, MOGAT2, CTC-661I16.2, FBXL14, ACTRT2, FAM53A, CARD11, IL20, PROZ, WAS, ZBTB46, RANGAP1, TAF7, ASNSP6, AHSA1, CHORDC1,
NPIPB7, RP11-157F24.1, MFAP1P1, CRYBB1, DUSP5P2, RP11-149P14.1, RSPH10B2, CRTC2, KRT18P17, RP11-599B13.9, RDH12, PDZK1, PNOC, HMOX1, HSPE1, LHX8, KPNA7, UBE2V1P4, RP6-43L17.1, SART1, RP11-504E21.1, MTCO3P22, PLA2G1B, SLC25A5P4, VCX3B,
NEK11, RP11-89B16.2, AL590235.1, RHNO1, ASCL1, FNDC9, RAB17, RP11-665C14.1, C9orf57, IFNL1, RP5-850E9.3, TEKT1, RP11-93K22.1, MTND4P12, OR7E158P, POU2F2, ADM5, RPL13AP2, IFNA2, RP11-134L4.2, CCDC9, SLC25A17, MTRNR2L3, CTD-2613O8.1, TRIML1,
AL513523.1, AL513523.2, PRKD2, TEX14, HNF1B, CTD-2587H24.4, DAGLB, ZSWIM3, CHORDC2P, GARIN3, OR6D1P, IL12A, DNAJA1, ATG4B, KCNK18, AMY1C, RP11-700F16.2, SPOUT1, ALOX12B, NUTM2HP, TAS2R2, AL137860.1, ZNF646, ARL14EPL, SALL3,
FAM133A, GADD45G, CFAP184, STX1B, PIP5K1A, RP11-10A2.1, PINX1, EPOP, MRPL18, RP11-313I2.7, GRHL3, OR7E106P, NPM1P46, KRTAP10-1, ARSH, BAG3, HSPA4L, GPA33, C2orf78, HSPA4, GCGR, RNASE10, KCNIP3, KLK6, CACNA1B,
ZFR2, SACK1G, RPL6P5, DDX39A, RTL9, CPNE6, INAFM1, VN1R110P, NUDT17, SCAF1, KCNJ4, RP11-76N22.1, FAM47DP, KLHL25, EEF1DP8, THAP4, C4orf50, STX3, RP11-240B13.2, GCNA, TNFRSF12A, CRYBG2, SH2D5, RP11-106J23.1, TNP2
